daunorubicin metabolic process
Homo sapiens, Harmonizome dataset GO Biological Process Annotations 2015

The chemical reactions and pathways involving daunorubicin, a chemotherapeutic of the anthracycline family that is given as a treatment for some types of cancer. (Gene Ontology, GO_0044597)

Link: http://amigo.geneontology.org/amigo/term/GO:0044597
Set type: biological process

Genes (8):
AKR1B1, AKR1B10, AKR1C1, AKR1C2, AKR1C3, AKR1C4, AKR7A2, CBR4
